Organism: Mus musculus
Source: CellMarker 2.0
Tissue: Spinal cord
Condition: normal

Marker genes (4):
- Ccr1 (C-C motif chemokine receptor 1): review (PMID 34132743)
- Itgam (integrin alpha M): review (PMID 34132743)
- Ly6c2 (lymphocyte antigen 6 family memberC2): review (PMID 34132743)
- Ptprc (protein tyrosine phosphatase receptor type C): review (PMID 34132743)

Cell type: Leukocyte, Spinal cord
Cell Ontology: CL:0000738
Papers: Single-cell analysis of the cellular heterogeneity and interactions in the injured mouse spinal cord. The Journal of experimental medicine 2021 (PMID 34132743)
